Organism: Homo sapiens
Source: miEAA, miRTarBase mature

microRNAs (1):
hsa-miR-335-5p

microRNA set: RSPO4
